microRNA set: behavior
Species: Mus musculus
Database: miEAA, miRPathDB GO Biological process mature

microRNAs (6):
mmu-miR-1948-3p, mmu-miR-653-5p, mmu-miR-151-3p, mmu-miR-2861, mmu-miR-463-3p, mmu-miR-378b
